Organism: Mus musculus
Source: miEAA, miRWalk GO mature

microRNAs (21):
mmu-miR-136-5p, mmu-let-7b-5p, mmu-miR-148a-3p, mmu-miR-9-5p, mmu-miR-190a-5p, mmu-miR-362-5p, mmu-miR-425-5p, mmu-miR-204-5p, mmu-miR-541-5p, mmu-miR-124-3p, mmu-miR-324-3p, mmu-miR-511-3p, mmu-miR-17-5p, mmu-miR-15a-5p, mmu-miR-19b-3p, mmu-miR-26a-5p, mmu-miR-34b-5p, mmu-miR-340-5p, mmu-miR-297a-5p, mmu-miR-301b-3p, mmu-miR-30e-5p

microRNA set: GO0000910 cytokinesis
